protein-N-terminal asparagine amidohydrolase activity
Schizosaccharomyces pombe, Gene Ontology annotations

Catalysis of the reaction: N-terminal L-asparaginyl-[protein] + H+ + H2O = N-terminal L-aspartyl-[protein] + NH4+. This reaction is the deamidation of an N-terminal asparagine residue in a peptide or protein.

Identifier: GO:0008418
Parent terms: is a protein asparagine deamidase activity
Aspect: molecular function
Evidence codes: IBA biological aspect of ancestor; IEA electronic annotation

Genes annotated directly (1):
- nta1 (protein N-terminal amidase nta1): enables, IEA; IBA
